GO term: integrin activation
Species: Sus scrofa
Database: Gene Ontology annotations
Description: The aggregation, arrangement and bonding together of an integrin, a heterodimeric adhesion receptor formed by the non-covalent association of particular alpha and beta subunits, that lead to the increased affinity of the integrin for its extracellular ligands.
Identifier: GO:0033622
Synonyms: integrin complex activation; integrin complex assembly
Parent terms: is a protein-containing complex assembly
Aspect: biological process
Evidence codes: IBA biological aspect of ancestor; IEA electronic annotation

Genes annotated directly (1):
- FERMT3 (FERM domain containing kindlin 3): involved in, IBA; IEA

Genes annotated directly: involved in, IEA (6):
- CXCL12 (C-X-C motif chemokine ligand 12)
- FERMT2 (FERM domain containing kindlin 2)
- FN1 (fibronectin 1)
- ITGB1BP1 (integrin subunit beta 1 binding protein 1)
- MZB1 (marginal zone B and B1 cell specific protein)
- TLN1 (talin 1)
